# negative regulation of type II interferon-mediated signaling pathway

Organism: Rattus norvegicus
Source: Gene Ontology annotations
Aspect: biological process
Evidence codes: IBA biological aspect of ancestor; IEA electronic annotation; ISO sequence orthology; ISS sequence or structural similarity

Any process that decreases the rate, frequency or extent of an interferon-gamma-mediated signaling pathway.

Genes annotated directly (6):
- Arg1 (arginase 1): involved in, ISO
- Dnaja3 (DnaJ heat shock protein family (Hsp40) member A3): involved in, ISO
- Pparg (peroxisome proliferator-activated receptor gamma): involved in, ISO
- Otop1 (otopetrin 1): involved in, ISS; IEA; ISO
- Parp14 (poly (ADP-ribose) polymerase family, member 14): involved in, IBA; IEA; ISO
- Ptpn2 (protein tyrosine phosphatase, non-receptor type 2): involved in, ISS; ISO

Shown not to apply (1):
- Ptpn2 : involved in, ISO

Identifier: GO:0060336
Synonyms: negative regulation of immune interferon-mediated signaling pathway; negative regulation of interferon-gamma-mediated signalling pathway
Parent terms: is a negative regulation of cytokine-mediated signaling pathway; is a negative regulation of response to type II interferon; is a regulation of type II interferon-mediated signaling pathway
Regulates: negatively regulates type II interferon-mediated signaling pathway
